# hsa-miR-532-5p

Organism: Homo sapiens
Source: Harmonizome dataset TargetScan Predicted Nonconserved microRNA Targets
Set type: microRNA
Association: target gene-microRNA associations predicted using nonconserved miRNA seed sequences
Measurement: association by computational motif search

Genes (312):
CAST, SI, SUCLA2, SLC30A4, GCC2, RGPD6, RGPD4, AFG2B, FAM47E, KIAA1210, MRPL18, UQCRC2, PARD3, RGPD8, CDK1, ARSJ, TVP23C, RGPD5, NR5A2, NCF2, MAK, STK17B, DDHD1, SLC25A46, ZMPSTE24,
SLC25A32, SUCLG2, NFKB1, ASCC3, TADA3, STOML3, RCOR1, ARSG, TMX1, ERO1A, SEPTIN14, SVOPL, HECTD2, RTTN, SIRT5, SLITRK6, CCBE1, SRSF12, FAM114A2, CDV3, CXCL1, NALCN, TXNRD1, GPR137C, CCNG1,
VGLL3, FAM110C, IGSF9, TCEAL1, ID4, DEK, POC1B, B3GNT1, LAMTOR3, BMX, IL1A, TIMCC, PTPRB, ABCA13, IRAK4, CHAC2, PLEKHS1, ARHGAP24, RAP2A, NDFIP1, COG5, TIMM8B, KRIT1, UTP14A, PCDHB10,
F5, MYOC, IKZF2, ZNF397, BHLHE41, SEPTIN8, UBXN10, LRRC58, XPNPEP3, LEKR1, ANKEF1, ANO3, TAX1BP1, PLK2, SYTL4, HAPLN1, MACF1, AASS, RAI2, TMPRSS11B, PPP1R3A, RBM44, LCA5, AHSA2P, F9,
VAPB, PDE4DIP, NOS3, WARS2, NELFB, KTN1, TYRP1, MBTPS2, GSAP, PIK3IP1, FTH1, PYROXD1, KICS2, ERI1, ZNF620, UTS2B, ANKMY2, CHRNA1, HEBP1, TTC14, ABITRAM, ZNF75D, RPA1, SLC46A3, PKP2,
CHST6, NAT2, ASAP1, RGS5, DOCK8, VPS13C, C2orf72, LRP2BP, RIOK2, LIN9, ING3, RABIF, CDO1, ZDHHC13, WDR33, TUBD1, DSCC1, C1orf141, PDE5A, NHLRC2, CYP2C9, SUMO1, P2RY1, RNF114, SFMBT1,
SPATS2, IER2, GPSM2, ZNF594, ZNF92, NRG1, TMEM107, SCML1, NAP1L1, SLC52A3, MUC17, NAPEPLD, ZNF774, CARD8, TRIM4, ME3, SNHG28, OMD, MCTP2, MED21, ELL, CD163, MTDH, ACKR4, FAM120A2P,
HS3ST5, BTBD7, COL24A1, IFNGR2, SYT10, SMIM10, AHI1, NR1I2, NRK, RNFT1, CLEC3A, EPPIN-WFDC6, RAD1, PIK3R4, ADAM22, CDC14B, MAP2, KRT25, PAQR8, ZNF780A, RABL3, CLPX, ANGPTL3, DPY19L3, MYOZ2,
CT55, TM4SF18, CBX3, ZC3H14, STK35, MS4A4A, PURG, RNF2, CD8B, ALS2, R3HDML, KLF5, FILIP1L, TXLNB, PFKFB2, LURAP1L, IGSF5, ZNF709, PCDH17, TMED7, RPS6KA6, RHOJ, ULBP1, PCMTD2, FAM216B,
EEIG2, IPO11, USP8, PIK3C2A, DENND6A, KCNA3, CACHD1, BCAS2, MBLAC2, RALYL, TMPPE, IGFL2, FLRT2, GBP1, PLEKHB2, KLRK1, KLRC4-KLRK1, UBN2, MYO5A, CLMP, RAB3IP, ZMYM4, ANK3, ENKUR, TMEM242,
ZC3H15, DBF4, NQO1, ZPBP2, SULF1, SLC30A7, C22orf23, FREM2, CXXC4, KAZN, PIK3C2G, SLC8A1, PANX1, CYYR1, ZNF528, KRTAP4-4, ARHGEF35, PPP1R8, ZNF790, CDC14A, USO1, SLC66A3, GPC4, MYH9, CAP2,
B2M, RBBP7, DHX9, PPP1R3D, KRTAP4-2, ZNF404, SNAI2, EBLN2, B3GNT2, AMBN, KLRG1, CRIPTO, SPAG6, VPS13D, RO60, PRRC1, LTN1, GALNT11, ADGRG6, ABCA12, GDE1, RIMOC1, NEDD8-MDP1, RERG, PGP,
SFRP4, MDP1, PROK2, FER1L6, PPM1D, PM20D2, RPRD2, PSMD5, ASB4, TMEM150C, SLC2A13, SUCO

Link: http://www.targetscan.org/cgi-bin/targetscan/vert_70/targetscan.cgi?mirg=hsa-miR-532-5p
